Organism: Rattus norvegicus
Source: Rat Genome Database disease ontology annotations
Evidence codes: ISO sequence orthology

Genes annotated directly (1):
- Grid2 (glutamate ionotropic receptor delta type subunit 2): ISO from ClinVar PMID:25741868

Disease: GRID2-related spinocerebellar ataxia
An autosomal dominant cerebellar ataxia that is characterized by cognitive delay, abnormal eye movements, and hearing loss.
Identifier: DOID:0050988
Parent terms: is a autosomal dominant cerebellar ataxia
